GO term: myosin-light-chain-phosphatase activity
Species: Macaca mulatta
Database: Gene Ontology annotations
Description: Catalysis of the reaction: myosin light-chain phosphate + H2O = myosin light chain + phosphate.
Identifier: GO:0050115
Synonyms: [Myosin light-chain]-phosphatase activity
Parent terms: is a phosphoprotein phosphatase activity
Aspect: molecular function
Evidence codes: IEA electronic annotation

Genes annotated directly (1):
- PPP1CB (protein phosphatase 1 catalytic subunit beta): enables, IEA
